oogenesis
Homo sapiens, Gene Ontology annotations

The complete process of formation and maturation of an ovum or female gamete from a primordial female germ cell. Examples of this process are found in Mus musculus and Drosophila melanogaster.

Identifier: GO:0048477
Synonyms: ovum development
Parent terms: is a germ cell development; is a female gamete generation
Child terms with annotated genes: oocyte differentiation (41); mammalian oogenesis stage (7); egg coat formation (1)
Aspect: biological process
Evidence codes: IBA biological aspect of ancestor; IEA electronic annotation; ISS sequence or structural similarity

Genes annotated directly (5):
- C14orf39 (chromosome 14 open reading frame 39): involved in, ISS; IBA; IEA
- MEI4 (meiotic double-stranded break formation protein 4): involved in, ISS; IBA
- MEIOSIN (meiosis initiator): involved in, ISS
- METTL3 (methyltransferase 3, N6-adenosine-methyltransferase complex catalytic subunit): involved in, ISS
- STRA8 (stimulated by retinoic acid 8): involved in, ISS; IBA

Genes annotated directly: involved in, ISS; IEA (13):
REC114, KMT2D, FMN2, MDK, IHO1, PTN, MARF1, TRIP13, HORMAD1, PIWIL2, LSM14B, KAT8, RBM46

Genes annotated directly: involved in, IBA (4):
NANOS1 NANOS2 NANOS3 PLD6

Further genes annotated to more specific terms (42):
- PABPC4L (poly(A) binding protein cytoplasmic 4 like)
- ZNF830 (zinc finger protein 830)
- TDRD6 (tudor domain containing 6)
- ZP3 (zona pellucida glycoprotein 3)
- YTHDC2 (YTH N6-methyladenosine RNA binding protein C2)
- ZAR1L (zygote arrest 1 like)
- MOS (MOS proto-oncogene, serine/threonine kinase)
- CCNB1 (cyclin B1)
- PDE3A (phosphodiesterase 3A)
- PABPC1L (poly(A) binding protein cytoplasmic 1 like)
- AMH (anti-Mullerian hormone)
- FIGLA (folliculogenesis specific bHLH transcription factor)
- SOHLH1 (spermatogenesis and oogenesis specific basic helix-loop-helix 1)
- TDRD5 (tudor domain containing 5)
- YTHDF2 (YTH N6-methyladenosine RNA binding protein F2)
- TDRD7 (tudor domain containing 7)
- TUT7 (terminal uridylyl transferase 7)
- IL12B (interleukin 12B)
- DCAF13 (DDB1 and CUL4 associated factor 13)
- FOXL2 (forkhead box L2)
- RAB24 (RAB24, member RAS oncogene family)
- EREG (epiregulin)
- RXFP2 (relaxin family peptide receptor 2)
- ZGLP1 (zinc finger GATA like protein 1)
- SOHLH2 (spermatogenesis and oogenesis specific basic helix-loop-helix 2)
- BMPR1B (bone morphogenetic protein receptor type 1B)
- WASHC5 (WASH complex subunit 5)
- TNFAIP6 (TNF alpha induced protein 6)
- OOSP2 (oocyte secreted protein 2)
- TDRKH (tudor and KH domain containing)
- NPPC (natriuretic peptide C)
- TDRD1 (tudor domain containing 1)
- MEIOC (meiosis specific with coiled-coil domain)
- TUBB8 (tubulin beta 8 class VIII)
- EDN1 (endothelin 1)
- NPR2 (natriuretic peptide receptor 2)
- ZAR1 (zygote arrest 1)
- NPM2 (nucleophosmin/nucleoplasmin 2)
- ANG (angiogenin)
- EDNRA (endothelin receptor type A)
- YBX2 (Y-box binding protein 2)
- TUT4 (terminal uridylyl transferase 4)
